Organism: Homo sapiens
Source: Harmonizome dataset DISEASES Curated Gene-Disease Association Evidence Scores
Set type: disease
Association: gene-disease associations by integrating evidence from manual literature curation
Measurement: association by literature curation

Genes (18):
NDE1 PAFAH1B1 B3GNT1 FKTN POMK DCX RXYLT1 POMGNT1 TUBA1A B3GALNT2 POMT1 LAMB1 CRPPA POMGNT2 POMT2 FKRP ARX RELN

Set: lissencephaly
A congenital nervous system abnormality characterized by the absence of folds in the cerebral cortex and caused_by defective neuronal migration during the 12th to 24th weeks of gestation. (Human Disease Ontology, DOID_0050453)
